Disease: myotonia congenita
Species: Mus musculus
Database: Rat Genome Database disease ontology annotations
Description: A muscle tissue disease that is characterized by slow muscle relaxation associated with hyperexcitation of the muscle fibres.
Identifier: DOID:2106
Synonyms: Batten Turner congenital myopathy; Congenital Myotonia; Generalized Myotonia; Generalized Myotonias; myotonia levior; Thomsen and Becker disease
Parent terms: is a physical disorder; is a congenital myopathy; is a myotonic disease; is a Nervous System Heredodegenerative Disorders
Child terms with annotated genes: Becker disease (1); Thomsen disease (1); Potassium Aggravated Myotonia (1)
Evidence codes: IAGP association of genotype and phenotype; ISO sequence orthology

Genes annotated directly (3):
- Clcn1 (chloride channel, voltage-sensitive 1): IAGP from MouseDO; ISO from ClinVar PMID:10051520; ISO from CTD PMID:20399394; 1 more
- Scn4a (sodium channel, voltage-gated, type IV, alpha): ISO from CTD PMID:1316765; ISO from ClinVar PMID:25741868
- Myh7 (myosin, heavy polypeptide 7, cardiac muscle, beta): ISO from ClinVar PMID:17576681
